# Colon HDC-73 PDB:201058 HDC-73 CRC65

Organism: Homo sapiens
Source: Enrichr library ProteomicsDB 2020
Set type: proteins with high abundance in a cell line or tissue by mass spectrometry
Resource: https://www.proteomicsdb.org/

Genes (522):
MAPDA, CDH1, GPD1L, TSKU, LPIN2, PRR15, DPEP1, IFT57, GBA2, PIGG, PDXDC1, HRAS, COX4I1, NHSL3, RALA, FHIP1B, CUX1, ANKS4B, NEDD4, FDPS, LAD1, GCC2, MYO7B, PARS2, KHK,
SREBF2, SH3RF1, HNMT, EI24, NAPRT, MCTP2, SIL1, C1GALT1C1, GOLIM4, STK25, CDK18, IARS2, ARHGAP39, SDCBP2, IL17RA, GPA33, MOCS3, RMDN2, ASS1, BPHL, SH2D3A, HDGF, PLIN2, ITGB6, HKDC1,
CES2, MAPRE3, GNE, MPZL1, MYL6, MGAT4B, ARHGEF5, PLCB3, NOL3, GALC, ACADS, EPRS1, ELMO3, CHMP4C, CNNM4, PAPSS2, STBD1, OVCA2, BPNT1, ASB9, SEL1L3, D2HGDH, PLEKHA7, MSRB2, OSBPL2,
LDAF1, LCLAT1, UGT1A6, NBEAL1, TMUB2, GALNT6, PARP4, GALNT4, GALM, ARHGAP32, ZNRF2, PCK1, CTSZ, PBLD, MYO5B, MLXIP, TMSB10, GAB1, PREP, FH, NAGLU, CEACAM5, ALDH3A1, ANTXR2, ALDH1L1,
GSTT1, SH3BGRL3, TSTD1, GFPT1, PICALM, PTRHD1, GCHFR, AHDC1, RASSF7, TOM1L1, BSDC1, RBKS, UBE2N, PPP1R1B, HSD17B11, NKIRAS2, LASP1, ZNF703, GOT2, DBI, CSPP1, TMEM181, ACAA2, ACY1, CORO1B,
CKMT1B, IDH2, AGMAT, PGP, ADAP1, MYO1D, ZDHHC20, ATP10B, GLB1, LIN9, DARS2, TAF5L, NUDT5, PRDX2, HNF4A, AREG, TCEA3, CHDH, NEK3, TSPAN1, ATP8B1, LARP6, GIPC2, SLC67A1, BCOR,
NEO1, CLMN, YWHAB, HADH, SERINC3, ANXA4, TMEM168, RIPK3, HEPH, COBLL1, MPZL2, CPT1A, ITSN1, CDS1, ACBD5, POLG, CKB, SCIN, DGAT1, ACSF2, TGFBR2, EPHX2, EVPL, PTPRK, VIL1,
BCL2L15, C19orf33, RILP, CHPT1, PIEZO1, SOD3, EPDR1, TRPM4, TMED4, TST, LGALS4, EPCAM, ARSL, EPS8L3, OPLAH, SLC9A8, NDRG3, ZFP36L2, ANXA11, PAK1, PIGO, ZDHHC3, STARD13, LPCAT4, TJP3,
CMPK1, SYTL2, ARHGEF10L, MANSC1, CTPS2, SCRN2, DCTPP1, LBR, GALK1, ETHE1, ALDH2, CLNS1A, KCTD14, GALNT5, GPT2, COL17A1, CEACAM6, SCARB2, NEBL, MSLN, SIAE, FCER1G, OSBPL1A, BIN3, IDH1,
SOD1, DNAJC5, ITFG1, NUDT8, ME3, MUC13, TPD52L2, GET1, CTH, MYO1A, PCCA, KIF13B, EPB41L1, DECR2, CANT1, ITPKA, INO80C, PEBP1, SENP6, CMTM4, GRN, ALDOC, TRIM3, ANO10, AP3S1,
CBFA2T2, ACOT11, HPDL, RAB11FIP4, ACSL5, TMEM223, EPB41L2, LGALS3, NENF, INPP1, FRK, CORO2A, PAFAH2, LRRC57, TMEM120A, ENO3, PPME1, LRP10, DNAJC15, FAAP100, TSPAN8, LGALS3BP, PHF12, ITPR3, TBX3,
PCBD1, KLC4, OGDHL, MVP, RAB6A, INPPL1, COX19, SUMO3, CAPN1, CTTN, POFUT1, HDHD3, ECI1, DDAH1, PLBD1, PUS10, SLCO4A1, MARS2, GSS, TMT1B, SHMT1, SELENBP1, NDFIP2, CRYL1, ABHD14B,
EEPD1, ABHD6, S100A14, ETFB, RAVER2, LACTB2, TRERF1, PFKFB3, TRIM2, SEMA4B, HSD11B2, TMEM128, TMEM135, MGST2, SIK2, PDSS1, AKR1B10, SFXN5, DDR1, PNPO, PLCD1, ARHGAP8, ST14, MRPL33, CA12,
SLC37A4, GGT7, TSLIG3C, TMEM106B, PRKCZ, CLDN3, BKGD, ACSS2, IRS2, RAB17, PLXNA2, DDC, B4GALT7, PRDX5, GSTK1, MAPK13, PDXK, SPPL2B, PHF21A, IFNGR1, ASL, CGREF1, PITPNM1, TMCC3, CTSA,
RAB25, ARHGAP23, HYI, KRTCAP3, C2orf72, SIRT6, QPRT, ELF3, MBOAT1, CAPN5, PTPN3, CDH17, PTPRG, CTSC, SSH3, S100A6, CLDN4, KLF5, HTATIP2, CDC50B, ZBTB2, GALNT3, LYST, KIAA1217, SDF2,
ALDH1A2, SHROOM3, ARFIP1, HSD17B2, EHHADH, ALDH1B1, PLS1, ST3GAL4, AK1, ITGB8, PNPLA2, LMO7, PHYH, MYO15B, CASZ1, SERPINB6, MST1R, KIAA1671, NGEF, GORAB, HPGD, RGL2, MICALL2, EBAG9, EFNB2,
ANKRD22, ME1, PPFIA1, EPS8L1, TPMT, DHX32, SMAD5, TMEM164, FLVCR1, SPHK2, PIR, ALG9, ACAT1, RNPEP, NDRG2, ABCC3, PDK2, ABAT, PDF, CCDC28A, MYH14, AGAP1, LRRC1, FBXO11, NFU1,
PIK3C2B, PECR, ATP9A, ZKSCAN1, SORD, SPINT1, BARD1, SLC27A2, LLGL2, REST, B3GALT6, COG2, HOOK1, PCYT2, KRT20, CHMP4B, NDEL1, NHLRC3, FAAH, TMED5, GSTP1, ZNF629, AMACR, CADPS, ABHD11,
MPP7, SHROOM1, PPM1H, IRS1, TSPAN13, GMDS, KDM6A, TANC1, LETMD1, TUBA4A, IVD, AKR7A3, GPSM2, TSPAN6, LMTK2, NEU1, HDDC3, USH1C, ADAM15, PCK2, WWC3, TMEM102, PXMP4, PDYN, GNPTAB,
CEACAM1, TNRC6C, EDEM3, SULT1A3, RALGAPA2, PCMTD1, COXFA4L3, TPRN, CHORDC1, RABIF, TMSB4X, ENTPD5, FBXL6, SRI, AGR2, ADCK5, FABP1, PRSS8, RPP25, TACC2, TEP1, FCGRT, DHRS13, CYP27A1, PLCD3,
FAM168A, SUMO2, DHRS11, MARVELD3, PYCR1, TTC21B, ADH6, HAGH, ABCB1, CASK, TTC38, PLEKHA6, AHCYL2, C1orf116, AP1M2, RPS6KA1, PLD1, KIAA1586, POLI, GLCE, PFKFB2, IQGAP1
